microRNA set: cellular response to insulin stimulus (GO:0032869)
Species: Homo sapiens
Database: miEAA, GO Annotations indirect mature

microRNAs (1198):
hsa-miR-764 hsa-miR-891a-3p hsa-miR-302e hsa-miR-153-5p hsa-miR-181a-2-3p hsa-miR-6810-5p hsa-miR-625-3p hsa-miR-873-5p hsa-miR-3158-5p hsa-miR-5003-5p hsa-miR-4741 hsa-miR-4725-5p hsa-miR-152-3p hsa-miR-3667-5p hsa-miR-376a-5p hsa-miR-520g-3p hsa-miR-3668 hsa-miR-143-5p hsa-miR-1912-3p hsa-miR-195-5p hsa-miR-122-5p hsa-miR-4713-5p hsa-miR-4499 hsa-miR-503-5p hsa-miR-3529-5p
hsa-miR-1275 hsa-miR-140-3p hsa-miR-514a-3p hsa-miR-1208 hsa-miR-4729 hsa-miR-3974 hsa-miR-4509 hsa-miR-4427 hsa-miR-6794-3p hsa-miR-1245b-3p hsa-miR-4799-5p hsa-miR-548o-3p hsa-miR-6882-5p hsa-miR-3929 hsa-miR-211-5p hsa-miR-7111-3p hsa-miR-3666 hsa-miR-6780b-5p hsa-miR-1913 hsa-miR-6501-5p hsa-miR-4703-3p hsa-miR-6779-3p hsa-miR-3679-3p hsa-miR-4648 hsa-miR-519c-5p
hsa-miR-29a-5p hsa-miR-6840-3p hsa-miR-651-3p hsa-miR-4758-5p hsa-miR-371a-5p hsa-miR-623 hsa-miR-372-3p hsa-miR-184 hsa-miR-520e-3p hsa-miR-512-3p hsa-miR-9-5p hsa-miR-5695 hsa-miR-6795-5p hsa-miR-491-5p hsa-miR-4309 hsa-miR-5571-5p hsa-miR-4422 hsa-miR-7108-3p hsa-miR-215-5p hsa-miR-8065 hsa-miR-509-3p hsa-miR-4748 hsa-miR-1915-3p hsa-miR-6077 hsa-miR-6741-5p
hsa-miR-6855-5p hsa-miR-93-5p hsa-miR-4651 hsa-miR-30a-3p hsa-miR-642a-3p hsa-miR-5189-5p hsa-miR-378g hsa-miR-6730-3p hsa-miR-4689 hsa-miR-3161 hsa-miR-429 hsa-miR-943 hsa-miR-3194-3p hsa-miR-660-3p hsa-let-7c-3p hsa-miR-376a-3p hsa-miR-4313 hsa-miR-103a-3p hsa-miR-325 hsa-miR-148a-5p hsa-miR-514b-3p hsa-miR-495-3p hsa-miR-1250-3p hsa-miR-6764-3p hsa-miR-302d-3p
hsa-miR-381-3p hsa-miR-448 hsa-miR-6891-3p hsa-miR-3672 hsa-miR-1233-5p hsa-miR-4294 hsa-miR-4282 hsa-miR-4735-5p hsa-miR-6778-3p hsa-miR-5010-3p hsa-miR-27a-3p hsa-miR-6749-3p hsa-miR-5190 hsa-miR-4300 hsa-miR-6792-3p hsa-miR-3121-5p hsa-miR-4492 hsa-miR-1185-1-3p hsa-miR-769-5p hsa-miR-1253 hsa-miR-3680-3p hsa-miR-124-3p hsa-miR-3692-5p hsa-miR-4670-3p hsa-miR-326
hsa-miR-3972 hsa-miR-628-5p hsa-miR-6829-3p hsa-miR-4252 hsa-miR-3157-5p hsa-miR-92a-2-5p hsa-miR-210-5p hsa-miR-4638-3p hsa-miR-6783-3p hsa-miR-1252-5p hsa-miR-6759-5p hsa-miR-6888-5p hsa-miR-6510-5p hsa-miR-30b-3p hsa-miR-30c-5p hsa-miR-30e-5p hsa-miR-8069 hsa-miR-649 hsa-miR-221-5p hsa-miR-485-5p hsa-miR-4446-3p hsa-miR-584-3p hsa-miR-107 hsa-miR-99a-5p hsa-miR-1323
hsa-miR-222-3p hsa-miR-548am-3p hsa-miR-6789-3p hsa-miR-6761-5p hsa-miR-106b-5p hsa-miR-27a-5p hsa-miR-6792-5p hsa-miR-4446-5p hsa-miR-1307-3p hsa-miR-3129-5p hsa-miR-548f-3p hsa-miR-6769b-3p hsa-miR-1244 hsa-miR-3116 hsa-miR-2113 hsa-miR-6887-5p hsa-miR-6127 hsa-miR-7845-5p hsa-miR-6847-5p hsa-miR-8089 hsa-miR-520c-3p hsa-miR-504-3p hsa-miR-499b-3p hsa-miR-6768-5p hsa-miR-5690
hsa-miR-7-5p hsa-miR-105-5p hsa-miR-4715-3p hsa-miR-548d-3p hsa-miR-1-3p hsa-miR-4768-3p hsa-miR-7107-5p hsa-miR-519a-3p hsa-miR-4714-3p hsa-miR-345-3p hsa-miR-300 hsa-miR-328-3p hsa-miR-627-5p hsa-miR-6767-3p hsa-miR-320a-3p hsa-miR-6514-5p hsa-miR-5000-3p hsa-miR-378c hsa-miR-3622b-3p hsa-miR-7156-5p hsa-miR-4721 hsa-miR-3977 hsa-miR-4434 hsa-miR-4751 hsa-miR-4722-3p
hsa-miR-3194-5p hsa-miR-5590-5p hsa-miR-4421 hsa-miR-6864-3p hsa-miR-93-3p hsa-miR-3942-3p hsa-miR-1268a hsa-miR-181b-5p hsa-miR-610 hsa-miR-510-3p hsa-miR-8068 hsa-miR-3124-3p hsa-miR-574-5p hsa-miR-367-3p hsa-miR-126-3p hsa-miR-216b-3p hsa-miR-633 hsa-miR-22-5p hsa-miR-4745-5p hsa-miR-3691-5p hsa-miR-369-3p hsa-miR-6834-3p hsa-miR-4643 hsa-miR-4763-3p hsa-miR-1295b-3p
hsa-miR-208a-3p hsa-miR-1976 hsa-miR-765 hsa-miR-379-3p hsa-miR-324-5p hsa-miR-301b-5p hsa-miR-208a-5p hsa-miR-6809-5p hsa-miR-515-5p hsa-miR-136-5p hsa-miR-31-5p hsa-miR-130a-3p hsa-miR-1249-5p hsa-miR-517-5p hsa-miR-4738-3p hsa-miR-3173-5p hsa-miR-487a-5p hsa-miR-6884-3p hsa-miR-362-3p hsa-miR-4802-3p hsa-miR-520b-3p hsa-miR-6784-3p hsa-miR-3620-5p hsa-miR-4685-3p hsa-miR-199a-3p
hsa-miR-6811-3p hsa-miR-6799-5p hsa-miR-498-5p hsa-miR-548h-3p hsa-miR-378i hsa-miR-3941 hsa-miR-1205 hsa-miR-6720-5p hsa-miR-4273 hsa-miR-197-3p hsa-miR-516b-5p hsa-miR-1267 hsa-miR-26b-3p hsa-miR-550b-2-5p hsa-miR-3074-5p hsa-miR-5706 hsa-miR-4667-3p hsa-miR-4786-5p hsa-miR-4793-5p hsa-miR-27b-3p hsa-miR-6771-5p hsa-miR-4258 hsa-miR-6719-3p hsa-miR-382-3p hsa-miR-6514-3p
hsa-miR-4438 hsa-miR-4311 hsa-miR-548x-3p hsa-miR-744-5p hsa-miR-6832-5p hsa-miR-3924 hsa-miR-196a-3p hsa-miR-5585-3p hsa-miR-4782-5p hsa-miR-15a-5p hsa-miR-552-5p hsa-miR-875-3p hsa-miR-4728-5p hsa-miR-3191-5p hsa-miR-6509-3p hsa-miR-497-5p hsa-miR-548a-3p hsa-miR-4775 hsa-miR-5007-5p hsa-miR-549a-3p hsa-miR-1295b-5p hsa-miR-4485-5p hsa-miR-3978 hsa-miR-6780a-3p hsa-miR-4524a-5p
hsa-miR-208b-3p hsa-miR-7855-5p hsa-miR-6754-5p hsa-miR-4802-5p hsa-miR-3148 hsa-miR-22-3p hsa-miR-4677-5p hsa-miR-4744 hsa-miR-3140-5p hsa-miR-767-5p hsa-miR-7852-3p hsa-miR-4284 hsa-miR-7106-5p hsa-miR-301b-3p hsa-miR-548aq-3p hsa-miR-3621 hsa-miR-150-3p hsa-miR-371b-5p hsa-miR-3130-5p hsa-miR-2053 hsa-miR-6797-5p hsa-miR-342-3p hsa-miR-548t-3p hsa-miR-4475 hsa-miR-29a-3p
hsa-miR-5047 hsa-miR-181d-5p hsa-miR-7159-3p hsa-miR-6791-3p hsa-miR-6499-3p hsa-miR-6801-5p hsa-miR-1909-3p hsa-miR-19a-3p hsa-miR-608 hsa-miR-4652-5p hsa-miR-4731-5p hsa-miR-3117-5p hsa-miR-6757-3p hsa-miR-6745 hsa-miR-6838-5p hsa-miR-654-3p hsa-miR-4772-3p hsa-miR-5689 hsa-miR-1236-3p hsa-miR-4306 hsa-miR-4797-5p hsa-miR-6890-3p hsa-miR-6756-5p hsa-miR-3662 hsa-miR-6756-3p
hsa-miR-365b-3p hsa-miR-363-3p hsa-miR-4302 hsa-miR-6809-3p hsa-miR-339-5p hsa-miR-3064-3p hsa-miR-365a-3p hsa-miR-6793-5p hsa-miR-6716-5p hsa-miR-4789-5p hsa-miR-545-3p hsa-miR-3187-3p hsa-miR-4753-5p hsa-miR-6130 hsa-miR-3976 hsa-miR-382-5p hsa-miR-4524b-5p hsa-miR-103a-2-5p hsa-miR-190a-3p hsa-miR-4755-3p hsa-miR-4261 hsa-miR-4686 hsa-miR-4659b-5p hsa-miR-4501 hsa-miR-500b-3p
hsa-miR-299-5p hsa-miR-302d-5p hsa-miR-365a-5p hsa-miR-132-5p hsa-miR-6825-5p hsa-miR-548z hsa-miR-6131 hsa-miR-30e-3p hsa-miR-3612 hsa-miR-581 hsa-miR-363-5p hsa-miR-4766-3p hsa-miR-1304-5p hsa-miR-548ae-3p hsa-miR-151b hsa-miR-96-5p hsa-miR-4297 hsa-miR-6506-5p hsa-miR-3681-5p hsa-miR-4668-5p hsa-miR-149-3p hsa-miR-519e-5p hsa-miR-378a-3p hsa-miR-518c-5p hsa-miR-6721-5p
hsa-miR-6500-3p hsa-miR-370-3p hsa-miR-6760-3p hsa-miR-6503-3p hsa-miR-4279 hsa-miR-4477a hsa-miR-423-5p hsa-miR-7113-5p hsa-miR-4253 hsa-miR-142-5p hsa-miR-106a-5p hsa-miR-3180-5p hsa-miR-4757-3p hsa-miR-520h hsa-miR-378b hsa-miR-3658 hsa-miR-766-3p hsa-miR-664a-5p hsa-miR-6507-5p hsa-miR-5001-5p hsa-miR-4517 hsa-miR-338-3p hsa-miR-4308 hsa-miR-5006-3p hsa-miR-135a-5p
hsa-miR-1285-3p hsa-miR-1304-3p hsa-miR-372-5p hsa-miR-4447 hsa-miR-548ac hsa-miR-4494 hsa-miR-324-3p hsa-miR-374b-5p hsa-miR-7161-3p hsa-miR-339-3p hsa-miR-200b-3p hsa-miR-520a-5p hsa-miR-5591-3p hsa-miR-4654 hsa-miR-3179 hsa-miR-6773-3p hsa-miR-24-3p hsa-miR-4670-5p hsa-miR-4644 hsa-miR-4703-5p hsa-miR-548ah-3p hsa-miR-192-3p hsa-miR-23a-3p hsa-miR-4650-3p hsa-miR-3910
hsa-miR-4325 hsa-miR-6768-3p hsa-miR-573 hsa-miR-4254 hsa-miR-3678-3p hsa-miR-505-5p hsa-miR-625-5p hsa-miR-3945 hsa-miR-378f hsa-let-7e-5p hsa-miR-6741-3p hsa-miR-6866-3p hsa-miR-4635 hsa-miR-4276 hsa-miR-576-5p hsa-miR-335-5p hsa-miR-4536-5p hsa-miR-548ap-3p hsa-miR-95-5p hsa-miR-940 hsa-miR-6503-5p hsa-miR-215-3p hsa-miR-3163 hsa-miR-33a-3p hsa-miR-5586-3p
hsa-miR-8080 hsa-miR-6860 hsa-miR-218-1-3p hsa-miR-4710 hsa-miR-6748-5p hsa-miR-146a-3p hsa-miR-302c-5p hsa-miR-507 hsa-miR-92b-5p hsa-miR-373-3p hsa-miR-3170 hsa-miR-1286 hsa-miR-4524b-3p hsa-miR-874-3p hsa-miR-302f hsa-miR-3120-3p hsa-miR-106b-3p hsa-miR-518e-5p hsa-miR-4482-3p hsa-miR-4456 hsa-miR-151a-5p hsa-miR-520d-3p hsa-miR-378e hsa-miR-6881-3p hsa-miR-624-3p
hsa-miR-887-5p hsa-miR-8079 hsa-miR-7114-5p hsa-miR-590-3p hsa-miR-3150a-3p hsa-miR-365b-5p hsa-miR-6879-3p hsa-miR-6894-5p hsa-miR-92a-3p hsa-miR-450a-1-3p hsa-miR-1225-5p hsa-miR-4667-5p hsa-let-7b-5p hsa-miR-663b hsa-miR-924 hsa-miR-18a-3p hsa-miR-4505 hsa-miR-6849-3p hsa-miR-2117 hsa-miR-155-3p hsa-miR-4801 hsa-miR-6856-5p hsa-miR-4766-5p hsa-miR-5693 hsa-miR-3913-5p
hsa-miR-5583-3p hsa-miR-4295 hsa-miR-4719 hsa-miR-1234-3p hsa-miR-5683 hsa-miR-128-3p hsa-miR-6780a-5p hsa-miR-20a-5p hsa-miR-1193 hsa-miR-362-5p hsa-miR-3156-5p hsa-miR-505-3p hsa-miR-340-5p hsa-miR-487a-3p hsa-miR-6502-3p hsa-miR-34c-3p hsa-miR-599 hsa-miR-100-5p hsa-miR-3123 hsa-miR-519b-3p hsa-miR-6779-5p hsa-miR-297 hsa-miR-555 hsa-miR-8485 hsa-miR-6509-5p
hsa-miR-8082 hsa-miR-6742-3p hsa-miR-6516-3p hsa-miR-4436a hsa-miR-367-5p hsa-miR-7847-3p hsa-miR-188-5p hsa-miR-302b-3p hsa-miR-1343-3p hsa-miR-183-5p hsa-miR-6734-3p hsa-miR-210-3p hsa-miR-377-5p hsa-miR-454-3p hsa-miR-618 hsa-miR-6512-3p hsa-miR-5587-5p hsa-miR-3183 hsa-miR-425-5p hsa-miR-4795-5p hsa-miR-7154-3p hsa-miR-3191-3p hsa-miR-487b-5p hsa-miR-3652 hsa-miR-3187-5p
hsa-miR-548az-3p hsa-miR-1255b-2-3p hsa-miR-4430 hsa-miR-877-3p hsa-miR-4756-3p hsa-miR-3128 hsa-miR-1587 hsa-miR-1251-5p hsa-miR-29b-2-5p hsa-miR-6728-3p hsa-miR-4516 hsa-miR-6862-3p hsa-miR-5584-3p hsa-miR-6129 hsa-miR-5692c hsa-miR-4326 hsa-miR-4769-5p hsa-miR-3174 hsa-miR-582-3p hsa-miR-6769a-3p hsa-miR-140-5p hsa-miR-23b-3p hsa-miR-766-5p hsa-miR-125b-5p hsa-miR-3650
hsa-miR-548as-3p hsa-miR-182-5p hsa-miR-6858-3p hsa-miR-522-5p hsa-miR-125a-3p hsa-miR-205-5p hsa-miR-6733-3p hsa-miR-5002-5p hsa-miR-376c-3p hsa-miR-6513-3p hsa-miR-4482-5p hsa-miR-595 hsa-miR-181c-5p hsa-miR-186-5p hsa-miR-942-5p hsa-miR-642b-3p hsa-miR-450b-5p hsa-miR-2681-5p hsa-miR-519d-5p hsa-miR-3659 hsa-miR-4723-3p hsa-miR-3185 hsa-miR-4271 hsa-miR-4804-5p hsa-miR-3934-3p
hsa-miR-4749-3p hsa-miR-4277 hsa-miR-4510 hsa-miR-320c hsa-miR-302c-3p hsa-miR-6085 hsa-miR-568 hsa-miR-1296-3p hsa-miR-5187-3p hsa-miR-548j-3p hsa-miR-301a-5p hsa-miR-3664-5p hsa-miR-3660 hsa-miR-1224-5p hsa-miR-580-3p hsa-miR-6817-3p hsa-miR-7111-5p hsa-miR-4486 hsa-miR-185-5p hsa-miR-92a-1-5p hsa-miR-6884-5p hsa-miR-4257 hsa-miR-1343-5p hsa-miR-10a-5p hsa-miR-558
hsa-miR-493-5p hsa-miR-4685-5p hsa-miR-5011-5p hsa-miR-1202 hsa-miR-6732-5p hsa-miR-5694 hsa-miR-3175 hsa-miR-3944-5p hsa-miR-6783-5p hsa-miR-1-5p hsa-miR-6747-5p hsa-miR-6805-3p hsa-miR-744-3p hsa-miR-19b-3p hsa-miR-455-5p hsa-miR-3614-3p hsa-miR-3689b-3p hsa-miR-6782-5p hsa-miR-5692b hsa-miR-6862-5p hsa-miR-17-5p hsa-miR-135b-5p hsa-miR-1303 hsa-miR-373-5p hsa-miR-6758-3p
hsa-miR-4726-3p hsa-miR-548bb-3p hsa-miR-6771-3p hsa-miR-144-3p hsa-miR-30b-5p hsa-miR-6133 hsa-miR-4680-3p hsa-miR-141-5p hsa-miR-6730-5p hsa-miR-1302 hsa-miR-143-3p hsa-miR-3176 hsa-miR-8061 hsa-miR-4676-3p hsa-miR-422a hsa-miR-3913-3p hsa-miR-6722-3p hsa-miR-495-5p hsa-miR-4696 hsa-miR-411-5p hsa-miR-3922-3p hsa-miR-4707-3p hsa-miR-8073 hsa-miR-675-5p hsa-miR-30d-5p
hsa-miR-526a-5p hsa-miR-335-3p hsa-miR-150-5p hsa-miR-4287 hsa-miR-548aj-3p hsa-miR-1277-5p hsa-miR-564 hsa-miR-6870-5p hsa-miR-615-3p hsa-miR-216a-3p hsa-miR-489-3p hsa-miR-6868-3p hsa-miR-383-3p hsa-miR-6788-5p hsa-miR-486-5p hsa-miR-4731-3p hsa-miR-186-3p hsa-miR-4478 hsa-miR-127-5p hsa-miR-939-5p hsa-miR-582-5p hsa-miR-8077 hsa-miR-888-3p hsa-miR-3689a-3p hsa-miR-892c-3p
hsa-miR-3938 hsa-miR-4781-3p hsa-miR-423-3p hsa-miR-4722-5p hsa-miR-500a-5p hsa-miR-6837-5p hsa-miR-455-3p hsa-miR-548aa hsa-miR-6887-3p hsa-miR-4433b-3p hsa-miR-409-3p hsa-miR-4723-5p hsa-miR-1238-3p hsa-miR-7158-5p hsa-miR-33b-5p hsa-miR-193b-3p hsa-miR-642a-5p hsa-miR-6892-3p hsa-miR-759 hsa-miR-519a-5p hsa-miR-6848-3p hsa-miR-3919 hsa-miR-145-5p hsa-miR-3925-5p hsa-miR-1321
hsa-miR-466 hsa-miR-490-3p hsa-miR-4638-5p hsa-miR-1271-5p hsa-miR-138-5p hsa-miR-4747-5p hsa-miR-26a-1-3p hsa-miR-4789-3p hsa-miR-33a-5p hsa-miR-4794 hsa-miR-6726-5p hsa-miR-410-3p hsa-miR-526b-3p hsa-miR-4793-3p hsa-miR-6766-5p hsa-miR-1289 hsa-miR-5699-3p hsa-miR-3613-3p hsa-miR-4777-3p hsa-miR-4471 hsa-miR-3202 hsa-miR-5004-5p hsa-miR-4465 hsa-miR-4464 hsa-miR-4263
hsa-miR-877-5p hsa-miR-452-5p hsa-miR-6785-5p hsa-miR-3154 hsa-miR-2276-3p hsa-miR-3182 hsa-miR-6765-3p hsa-miR-1229-5p hsa-miR-1827 hsa-miR-7851-3p hsa-miR-5197-3p hsa-miR-484 hsa-miR-3119 hsa-miR-873-3p hsa-miR-6808-5p hsa-miR-101-5p hsa-miR-26b-5p hsa-miR-4481 hsa-miR-658 hsa-miR-1247-3p hsa-miR-3663-5p hsa-miR-567 hsa-miR-5193 hsa-miR-6727-3p hsa-miR-6747-3p
hsa-miR-133b hsa-miR-129-2-3p hsa-miR-5007-3p hsa-miR-6880-5p hsa-miR-605-3p hsa-miR-493-3p hsa-miR-6072 hsa-miR-1285-5p hsa-miR-1229-3p hsa-miR-10b-3p hsa-miR-7-1-3p hsa-miR-1299 hsa-miR-4665-5p hsa-miR-552-3p hsa-miR-637 hsa-miR-216a-5p hsa-miR-548c-3p hsa-miR-15b-5p hsa-miR-937-5p hsa-miR-2116-5p hsa-miR-25-3p hsa-miR-4695-5p hsa-miR-3619-5p hsa-miR-5787 hsa-miR-4310
hsa-miR-627-3p hsa-miR-6507-3p hsa-miR-214-3p hsa-miR-6852-3p hsa-miR-1297 hsa-miR-6876-5p hsa-miR-296-3p hsa-miR-132-3p hsa-miR-193a-5p hsa-miR-1470 hsa-miR-6882-3p hsa-miR-6867-5p hsa-miR-3189-3p hsa-miR-7110-3p hsa-miR-6799-3p hsa-miR-4452 hsa-miR-520g-5p hsa-miR-6778-5p hsa-miR-4742-3p hsa-miR-5189-3p hsa-miR-4691-5p hsa-miR-8055 hsa-miR-6849-5p hsa-miR-8052 hsa-miR-4504
hsa-miR-3115 hsa-miR-378h hsa-miR-519d-3p hsa-miR-1182 hsa-miR-3126-5p hsa-miR-7156-3p hsa-miR-1324 hsa-miR-548e-3p hsa-miR-5581-5p hsa-miR-656-3p hsa-miR-4725-3p hsa-miR-3177-5p hsa-miR-6083 hsa-miR-30a-5p hsa-let-7g-5p hsa-miR-4330 hsa-miR-496 hsa-miR-7110-5p hsa-miR-7151-3p hsa-miR-4768-5p hsa-miR-3908 hsa-miR-8064 hsa-miR-6851-5p hsa-miR-6515-3p hsa-miR-616-5p
hsa-miR-5580-3p hsa-miR-550a-3-5p hsa-miR-4423-3p hsa-miR-6813-5p hsa-miR-4770 hsa-miR-4680-5p hsa-miR-421 hsa-miR-4472 hsa-miR-34a-5p hsa-miR-6822-3p hsa-miR-5088-3p hsa-miR-6823-5p hsa-miR-4687-5p hsa-miR-6071 hsa-miR-98-5p hsa-miR-30c-1-3p hsa-miR-939-3p hsa-miR-4270 hsa-miR-3149 hsa-miR-4695-3p hsa-miR-6852-5p hsa-miR-7151-5p hsa-miR-4526 hsa-miR-130b-3p hsa-miR-3144-5p
hsa-miR-4537 hsa-miR-129-1-3p hsa-miR-4727-3p hsa-miR-4480 hsa-miR-4520-3p hsa-miR-100-3p hsa-miR-130b-5p hsa-miR-16-5p hsa-miR-4455 hsa-miR-3681-3p hsa-miR-451a hsa-miR-5582-3p hsa-miR-6513-5p hsa-miR-3198 hsa-miR-1184 hsa-miR-5688 hsa-miR-4683 hsa-miR-548av-3p hsa-miR-4534 hsa-miR-1238-5p hsa-miR-4288 hsa-miR-138-2-3p hsa-miR-379-5p hsa-miR-4476 hsa-miR-302a-3p
hsa-miR-520a-3p hsa-miR-551a hsa-miR-6764-5p hsa-miR-5703 hsa-miR-762 hsa-miR-223-5p hsa-miR-3122 hsa-miR-181a-5p hsa-miR-3136-3p hsa-miR-3140-3p hsa-miR-26a-2-3p hsa-miR-3622a-3p hsa-miR-9500 hsa-miR-4645-3p hsa-miR-125a-5p hsa-miR-941 hsa-miR-506-3p hsa-miR-4733-5p hsa-miR-331-3p hsa-miR-137-3p hsa-miR-6746-5p hsa-miR-4299 hsa-miR-4639-3p hsa-miR-20b-5p hsa-miR-1271-3p
hsa-miR-1248 hsa-miR-3165 hsa-miR-375-3p hsa-miR-5195-5p hsa-miR-206 hsa-miR-4739 hsa-miR-6840-5p hsa-miR-532-3p hsa-miR-661 hsa-miR-4709-5p hsa-miR-4423-5p hsa-miR-30d-3p hsa-miR-551b-3p hsa-miR-6883-5p hsa-miR-6715a-3p hsa-miR-5692a hsa-miR-346 hsa-miR-374b-3p hsa-miR-4716-5p hsa-miR-127-3p hsa-miR-525-5p hsa-miR-6763-5p hsa-miR-562 hsa-miR-511-3p hsa-miR-935
hsa-miR-3199 hsa-miR-17-3p hsa-miR-4639-5p hsa-miR-6873-3p hsa-miR-216b-5p hsa-miR-6829-5p hsa-miR-433-5p hsa-miR-6807-5p hsa-miR-7-2-3p hsa-miR-1260b hsa-miR-29b-3p hsa-miR-330-3p hsa-miR-8087 hsa-miR-451b hsa-miR-4441 hsa-miR-6864-5p hsa-miR-7157-5p hsa-miR-384 hsa-miR-2115-3p hsa-miR-6824-3p hsa-miR-6739-3p hsa-miR-4760-5p hsa-miR-646 hsa-miR-577 hsa-miR-7703
hsa-miR-4317 hsa-miR-4734 hsa-miR-6873-5p hsa-miR-519c-3p hsa-miR-4527 hsa-miR-6843-3p hsa-miR-483-3p hsa-miR-4650-5p hsa-miR-542-3p hsa-miR-6740-5p hsa-miR-6511a-3p hsa-miR-25-5p hsa-miR-6835-3p hsa-miR-1296-5p hsa-miR-6758-5p hsa-miR-5196-5p hsa-miR-4659a-5p hsa-miR-208b-5p hsa-miR-7976 hsa-miR-6804-5p hsa-miR-6086 hsa-miR-6716-3p hsa-miR-4756-5p hsa-miR-3667-3p hsa-miR-603
hsa-miR-329-3p hsa-miR-153-3p hsa-miR-4740-3p hsa-miR-6842-5p hsa-miR-4755-5p hsa-miR-3689d hsa-miR-29c-3p hsa-miR-508-5p hsa-miR-4656 hsa-miR-432-3p hsa-miR-203a-3p hsa-miR-134-3p hsa-miR-1185-2-3p hsa-miR-4503 hsa-miR-557 hsa-miR-4298 hsa-miR-1273h-5p hsa-miR-6736-3p hsa-miR-5000-5p hsa-miR-548an hsa-miR-2467-3p hsa-miR-204-5p hsa-miR-8070 hsa-miR-6875-5p hsa-miR-3616-5p
hsa-let-7f-2-3p hsa-miR-9-3p hsa-miR-200c-3p hsa-miR-155-5p hsa-miR-523-5p hsa-miR-3692-3p hsa-miR-146b-3p hsa-miR-589-3p hsa-miR-483-5p hsa-miR-32-5p hsa-miR-1263 hsa-miR-26a-5p hsa-miR-3921 hsa-miR-550a-5p hsa-miR-6890-5p hsa-miR-5089-5p hsa-miR-665 hsa-miR-6079 hsa-miR-148a-3p hsa-miR-101-3p hsa-miR-218-5p hsa-miR-670-3p hsa-miR-3923 hsa-miR-1237-3p hsa-miR-6832-3p
hsa-miR-619-5p hsa-let-7a-5p hsa-miR-3145-3p hsa-miR-494-3p hsa-miR-4708-5p hsa-miR-5092 hsa-miR-4736 hsa-miR-6516-5p hsa-miR-424-5p hsa-miR-548at-5p hsa-miR-330-5p hsa-miR-8059 hsa-miR-518f-5p hsa-miR-548ar-3p hsa-miR-4463 hsa-miR-612 hsa-miR-302a-5p hsa-miR-378d hsa-miR-500b-5p hsa-miR-3909 hsa-miR-4525 hsa-miR-5571-3p hsa-let-7c-5p hsa-miR-619-3p hsa-miR-3685
hsa-miR-301a-3p hsa-miR-7155-3p hsa-miR-4448 hsa-miR-1207-5p hsa-miR-6511b-3p hsa-miR-6844 hsa-miR-518d-5p hsa-miR-133a-3p hsa-miR-196b-5p hsa-miR-5010-5p hsa-miR-632 hsa-miR-5590-3p hsa-miR-196a-5p hsa-miR-21-5p hsa-miR-4275 hsa-miR-539-5p hsa-miR-7150 hsa-miR-4700-5p hsa-miR-761 hsa-miR-519b-5p hsa-miR-214-5p hsa-miR-5589-5p hsa-miR-4433a-3p hsa-miR-4709-3p hsa-miR-5006-5p
hsa-miR-4469 hsa-miR-3689c hsa-miR-708-5p hsa-miR-7856-5p hsa-miR-4653-5p hsa-miR-92b-3p hsa-miR-1183 hsa-miR-3135b hsa-miR-2116-3p hsa-miR-4498 hsa-miR-655-5p hsa-miR-185-3p hsa-miR-548g-3p hsa-miR-6124 hsa-miR-1225-3p hsa-miR-129-5p hsa-miR-6833-3p hsa-miR-520c-5p hsa-miR-6770-5p hsa-miR-6871-3p hsa-miR-4776-3p hsa-miR-192-5p hsa-miR-4533 hsa-miR-2110 hsa-miR-1227-3p
hsa-miR-5697 hsa-miR-4451 hsa-miR-6515-5p hsa-miR-920 hsa-miR-8057 hsa-miR-7849-3p hsa-miR-219a-5p hsa-miR-4753-3p hsa-miR-1268b hsa-miR-30c-2-3p hsa-miR-4720-3p hsa-miR-199b-3p hsa-miR-221-3p hsa-miR-4668-3p hsa-miR-331-5p hsa-miR-122b-5p hsa-miR-6088 hsa-miR-8081 hsa-miR-7108-5p hsa-miR-6752-5p hsa-miR-3678-5p hsa-miR-6893-5p hsa-miR-499a-3p hsa-miR-3942-5p hsa-miR-10b-5p
hsa-miR-329-5p hsa-miR-302b-5p hsa-miR-6787-3p hsa-miR-193b-5p hsa-miR-1245a hsa-miR-5192 hsa-miR-650 hsa-miR-4675 hsa-miR-6128 hsa-miR-4694-3p hsa-miR-142-3p hsa-miR-5698 hsa-miR-5691 hsa-miR-223-3p hsa-miR-593-5p hsa-miR-2861 hsa-miR-1301-3p hsa-miR-2276-5p hsa-miR-7977 hsa-miR-149-5p hsa-miR-5001-3p hsa-miR-5591-5p hsa-miR-3686
